hsa-miR-2110
Homo sapiens, Harmonizome dataset MiRTarBase microRNA Targets

microRNA 2110. microRNAs (miRNAs) are short (20-24 nt) non-coding RNAs that are involved in post-transcriptional regulation of gene expression in multicellular organisms by affecting both the stability and translation of mRNAs. miRNAs are transcribed by RNA polymerase II as part of capped and polyadenylated primary transcripts (pri-miRNAs) that can be either protein-coding or non-coding. The primary transcript is cleaved by the Drosha ribonuclease III enzyme to produce an approximately 70-nt stem-loop precursor miRNA (pre-miRNA), which is further cleaved by the cytoplasmic Dicer ribonuclease to generate the mature miRNA and antisense miRNA star (miRNA*) products. The mature miRNA is incorporated into a RNA-induced silencing complex (RISC), which recognizes target mRNAs through imperfect base pairing with the miRNA and most commonly results in translational inhibition or destabilization of the target mRNA. The RefSeq represents the predicted microRNA stem-loop. [provided by RefSeq, Sep 2009] (NCBI Entrez Gene Database, 100302224)

Link: http://mirtarbase.mbc.nctu.edu.tw/php/detail.php?mirtid=MIRT035757
Set type: microRNA
Association: target gene-microRNA associations from low-throughput or high-throughput microRNA targeting studies
Measurement: association by data aggregation

Genes (4):
BRD4, CCDC186, FASN, NCOR2
